# protein import into peroxisome matrix

Organism: Homo sapiens
Source: Gene Ontology annotations
Aspect: biological process
Evidence codes: IBA biological aspect of ancestor; IDA direct assay; IEA electronic annotation; IGI genetic interaction; IMP mutant phenotype; IPI physical interaction; NAS non-traceable author statement

The import of proteins into the peroxisomal matrix. A peroxisome targeting signal (PTS) binds to a soluble receptor protein in the cytosol, and the resulting complex then binds to a receptor protein in the peroxisome membrane and is imported. The cargo protein is then released into the peroxisome matrix.

Genes annotated directly (12):
- PEX5 (peroxisomal biogenesis factor 5): involved in, NAS (has input PRDX5) PMID:10514471; IMP PMID:11463335; IDA PMID:11546814; IGI with UniProtKB:O09012 (occurs in fibroblast) PMID:11931631; 9 more
- PEX12 (peroxisomal biogenesis factor 12): involved in, IMP PMID:10562279; NAS PMID:12456682; NAS PMID:24662292; IMP PMID:9090384; 1 more
- TRIM37 (tripartite motif containing 37): acts upstream of, IDA PMID:28724525
- PEX10 (peroxisomal biogenesis factor 10): involved in, IMP PMID:10862081; NAS PMID:24662292; IDA PMID:9683594; IEA; 1 more
- PEX14 (peroxisomal biogenesis factor 14): involved in, IPI with UniProtKB:P35056 PMID:10022913; IMP PMID:15146459
- PEX16 (peroxisomal biogenesis factor 16): acts upstream of or within, IMP PMID:9922452
- LONP2 (lon peptidase 2, peroxisomal): involved in, IEA
- PEX1 (peroxisomal biogenesis factor 1): involved in, IMP PMID:9398847; IBA
- PEX2 (peroxisomal biogenesis factor 2): involved in, IMP PMID:10528859; NAS PMID:24662292; IEA
- PEX26 (peroxisomal biogenesis factor 26): involved in, IDA PMID:12717447; IMP PMID:15858711; IDA (has input CAT) PMID:16257970; IBA
- PEX6 (peroxisomal biogenesis factor 6): involved in, IBA
- PEX7 (peroxisomal biogenesis factor 7): acts upstream of or within, IDA PMID:9090381 | involved in, IDA PMID:11546814; IMP PMID:12522768; IDA PMID:22057399; IDA PMID:25538232; 2 more

Complexes and other annotated entities (1):
- PEX2-PEX10-PEX12 E3 ubiquitin ligase complex: involved in, NAS PMID:24662292

Further genes annotated to more specific terms (4):
- PEX13 (peroxisomal biogenesis factor 13)
- PEX39 (peroxisomal biogenesis factor 39)
- PEX5L (peroxisomal biogenesis factor 5 like)
- USP9X (ubiquitin specific peptidase 9 X-linked)

Identifier: GO:0016558
Synonyms: peroxisome matrix protein import; protein transport to peroxisome matrix
Parent terms: is a peroxisomal membrane transport; is a protein transmembrane import into intracellular organelle; is a protein localization to peroxisome; is a establishment of protein localization to peroxisome
Child terms with annotated genes: protein import into peroxisome matrix, docking (5); protein import into peroxisome matrix, translocation (5); protein import into peroxisome matrix, receptor recycling (8); protein import into peroxisome matrix, substrate release (5)
